# eating disorder

Organism: Homo sapiens
Source: Alliance of Genome Resources disease annotations
Evidence codes: IAGP association of genotype and phenotype; IEA electronic annotation

A disease of mental health that is characterized by abnormal eating habits that may involve either insufficient or excessive food intake to the detriment of an individual's physical and emotional health.

Associated genes (5):
- DRD1 (dopamine receptor D1): marker via orthology, IEA based on Drd1 (Rno)
- DRD2 (dopamine receptor D2): marker via orthology, IEA based on Drd2 (Rno)
- DRD4 (dopamine receptor D4): marker via orthology, IEA based on Drd4 (Rno)
- HDAC4 (histone deacetylase 4): implicated, IAGP PMID:24216484 | implicated via orthology, IEA based on Hdac4 (Mmu)
- MC4R (melanocortin 4 receptor): implicated, IAGP PMID:12646666

Further genes annotated to more specific terms (6):
CLCN6, IGFALS, COMT, NR3C1, HTR4, AKAP6

Identifier: DOID:8670
Synonyms: appetite disorder; appetite disorders; Eating Disorders; Feeding and Eating Disorders; feeding disorder; feeding disorders
Parent terms: is a disease of mental health
Child terms with annotated genes: neuronal ceroid lipofuscinosis 15 (1); bulimia nervosa (1); anorexia nervosa (4)
